Set: PRKD2
Species: Homo sapiens
Database: Harmonizome dataset KEA Substrates of Kinases
Description: protein kinase D2. The protein encoded by this gene belongs to the protein kinase D (PKD) family of serine/threonine protein kinases. This kinase can be activated by phorbol esters as well as by gastrin via the cholecystokinin B receptor (CCKBR) in gastric cancer cells. It can bind to diacylglycerol (DAG) in the trans-Golgi network (TGN) and may regulate basolateral membrane protein exit from TGN. Alternative splicing results in multiple transcript variants encoding different isoforms. [provided by RefSeq, Jul 2008] (NCBI Entrez Gene Database, 25865)
Link: http://www.ncbi.nlm.nih.gov/gene/25865
Set type: kinase
Association: substrate-kinase associations from low-throughput or high-throughput phosphoproteomics data
Measurement: association by data aggregation

Genes (10):
HDAC5 MARK2 PI4KB PKD2 PRKD1 PRKD2 RIN1 SSH1 XPO1 YWHAH
